Organism: Homo sapiens
Source: Enrichr library Jensen DISEASES Curated 2025
Set type: genes associated with a disease
Resource: http://diseases.jensenlab.org/

Genes (26):
AAMP, BPGM, BRAF, CALR, CCND1, EGLN1, EPAS1, EPO, EPOR, FCRL4, FGFR3, FIP1L1, IDH1, IDH2, IRF4, JAK2, LIG4, MAF, MPL, ORAI1, PDGFRA, PWWP3A, STIM1, TET2, THPO,
VHL

Gene list: BONE MARROW DISEASE
